# negative regulation of long-chain fatty acid import across plasma membrane

Organism: Homo sapiens
Source: Gene Ontology annotations
Aspect: biological process
Evidence codes: IDA direct assay; IMP mutant phenotype

Any process that decreases the rate, frequency or extent of plasma membrane long-chain fatty acid transport. Plasma membrane long-chain fatty acid transport is the directed movement of long-chain fatty acids across the plasma membrane.

Genes annotated directly (4):
- AKT1 (AKT serine/threonine kinase 1): involved in, IMP (occurs in skeletal muscle myoblast) PMID:16814735
- AKT2 (AKT serine/threonine kinase 2): involved in, IMP PMID:16814735
- IRS2 (insulin receptor substrate 2): involved in, IMP PMID:16814735
- THBS1 (thrombospondin 1): involved in, IDA PMID:17416590

Identifier: GO:0010748
Synonyms: negative regulation of plasma membrane long-chain fatty acid transport
Parent terms: is a regulation of long-chain fatty acid import across plasma membrane; is a negative regulation of transmembrane transport; is a negative regulation of long-chain fatty acid import into cell
Regulates: negatively regulates long-chain fatty acid import across plasma membrane
